negative regulation of phosphatidylinositol biosynthetic process
Homo sapiens, miEAA, miRPathDB GO Biological process mature

microRNAs (1):
- hsa-miR-29b-3p
